GO term: DNA binding, bending
Species: Candida albicans SC5314
Database: Gene Ontology annotations
Description: The activity of binding selectively and non-covalently to and distorting the original structure of DNA, typically a straight helix, into a bend, or increasing the bend if the original structure was intrinsically bent due to its sequence.
Identifier: GO:0008301
Synonyms: DNA bending activity; DNA bending involving DNA binding
Parent terms: is a DNA binding
Aspect: molecular function
Evidence codes: IEA electronic annotation

Genes annotated directly (2):
- CAP1 (DNA-binding transcription factor): enables, IEA
- MTLALPHA1: enables, IEA
